positive regulation of endosome organization (GO:1904980)
Homo sapiens, miEAA, GO Annotations indirect mature

microRNAs (7):
- hsa-miR-103a-3p
- hsa-miR-10a-5p
- hsa-miR-15b-5p
- hsa-miR-16-5p
- hsa-miR-32-5p
- hsa-miR-92a-3p
- hsa-miR-92b-3p
